# age related macular degeneration 13

Organism: Rattus norvegicus
Source: Rat Genome Database disease ontology annotations
Evidence codes: ISO sequence orthology

An age related macular degeneration conferred by heterozygous mutation in the CFI gene on chromosome 4q25.

Genes annotated directly (1):
- Cfi (complement factor I): ISO from ClinVar PMID:15917334 | susceptibility, ISO from OMIM

Identifier: DOID:0110025
Synonyms: ARMD13
Parent terms: is a age related macular degeneration
